Set: cblc
Organism: Homo sapiens
Source: Harmonizome dataset GeneRIF Biological Term Annotations
Set type: biological term
Association: gene-biological term associations from literature-supported statements describing functions of genes
Measurement: association by literature curation
Cbl proto-oncogene C, E3 ubiquitin protein ligase. This gene encodes a member of the Cbl family of E3 ubiquitin ligases. Cbl proteins play important roles in cell signaling through the ubiquitination and subsequent downregulation of tyrosine kinases. Expression of this gene may be restricted to epithelial cells, and alternatively spliced transcript variants encoding multiple isoforms have been observed for this gene. [provided by RefSeq, Feb 2012] (NCBI Entrez Gene Database, 23624)

Genes (5):
CBL, CBLC, ITCH, MMACHC, TGFB1I1
